MP_ABNORMAL_ALPHA_BETA_T_CELL_NUMBER
Mus musculus, MSigDB 2026.2.Mm, Mammalian Phenotype Ontology

aberrant number of T cells that expresses an alpha-beta T cell receptor complex

Exact source: MP:0012763

Members (552):
1700016L21Rik, 2810408A11Rik, 9430015G10Rik, AA467197, Abcg1, Abcg5, Abcg8, Ackr4, Acp2, Acsl3, Adam28, Adcyap1, Adrb3, Adrm1, Agk, Agtpbp1, Akap9, Aldh1l2, Aldh2, Anpep, Ap1g1, Apbb1ip, Apoe, Arb2a, Arhgap45,
Arhgef1, Arhgef6, Arid5a, Arl4d, Arpc1b, Asah1, Asb7, Asxl1, Atad2b, Atf2, Atm, B2m, B4galnt3, B4galt3, Babam1, Bach2, Bahd1, Batf, Bbc3, Bcl10, Bcl11a, Bcl11b, Bcl2, Bcl2l11, Bcl3,
Bcl6, Bclaf1, Bhlhe40, Blnk, Bmf, Brd2, Bsg, Btbd1, Btbd3, Btk, C9orf72, Cadm1, Card11, Card14, Casp8, Cbfb, Cblif, Ccdc88b, Ccl2, Ccl21a, Ccl5, Ccr1, Ccr2, Ccr4, Ccr5,
Ccr6, Ccr7, Cd19, Cd1d1, Cd22, Cd247, Cd27, Cd274, Cd28, Cd38, Cd3d, Cd3e, Cd3g, Cd4, Cd40lg, Cd44, Cd48, Cd5, Cd59a, Cd69, Cd70, Cd74, Cd79b, Cd83, Cd84,
Cd8a, Cd8b1, Cdk6, Cdkn2a, Cfap119, Chd2, Chd7, Chi3l1, Ciita, Cimap2, Clec4g, Clip2, Clock, Clpp, Cmtm4, Cog6, Col10a1, Col3a1, Col7a1, Colgalt2, Coro1a, Cox14, Cpap, Cpm, Crtam,
Ctla4, Ctsl, Cttnbp2, Cxcl10, Cxcl16, Cxcr2, Cxcr4, Cyld, Cyrib, Dbn1, Dcaf12, Dcaf15, Dcaf5, Dck, Dclre1c, Dele1, Dgkz, Diaph1, Dicer1, Dll1, Dnajc11, Dnajc3, Dock2, Dock8, Dph6,
Dpp4, Duoxa2, Dusp14, Dusp4, Dusp5, E2f1, Ebf1, Ebi3, Elf4, Elk4, Elmo1, Entpd7, Epm2a, Esr1, Ets1, Fam221a, Fam234b, Fam3a, Fas, Fbxo7, Fbxw16, Fcrl2, Fgl1, Fnip1, Foxn1,
Foxn4, Foxp2, Foxp3, Fyn, Gimap1, Gimap5, Gimap6, Gk5, Gm5148, Gmds, Gpatch4, Gper1, Gpr15, Gpr18, Gpr83, Grap, Grap2, Grk6, Gt(ROSA)26Sor, H2-Aa, H2-Ab1, H2-DMa, H2-K1, H2-Oa, Havcr1,
Hax1, Hbs1l, Hcfc2, Hcn2, Hcst, Hells, Hhat, Hivep2, Hmgb1, Hmgn5, Hnrnpll, Hoxc13, Icos, Id2, Id3, Ier3, Ifi44, Ifnar1, Ifng, Ifngr1, Ighg2c, Ighm, Ikbkb, Ikzf1, Il10,
Il13, Il13ra1, Il15, Il15ra, Il17a, Il17b, Il17c, Il17ra, Il17rb, Il1r2, Il2, Il21, Il21r, Il25, Il27, Il2rb, Il2rg, Il36g, Il4ra, Il5ra, Il6st, Il7r, Il9r, Inpp5d, Irf1,
Irf5, Irf8, Itfg2, Itgad, Itgal, Itgam, Itgb2, Itgb7, Itk, Itpkb, Jak3, Kdelr1, Kif15, Klhl6, Klk10, Klrc1, Kmt2e, Kras, Krt1, Krtap8-1, Lag3, Lair1, Lat, Lbr, Lck,
Lcp2, Lep, Lepr, Lgals2, Lgals9, Lgr5, Lig4, Lmbr1l, Lrfn2, Lrrc8a, Ltbr, Ltn1, Lyg1, Lyst, Map3k14, Map4k5, Marchf6, Mavs, Mbd2, Mcl1, Mdm4, Mettl5, Mettl6, Mfng, Mgl2,
Mir155, Mmp19, Mmp20, Mmp9, Mospd2, Mpg, Mpp1, Mpzl2, Msi2, Msn, Mta1, Mtor, Myct1, Myd88, Nbn, Ncaph2, Ncf2, Nckap1l, Ncoa3, Ncr1, Ndfip1, Ndst3, Nedd4, Nek8, Nfatc2ip,
Nfe2l2, Nfic, Nfil3, Nfkb1, Nfkb2, Nfkbia, Nhej1, Nkg7, Nkx2-3, Nlrc5, Nlrp1a, Nlrp3, Nmt1, Nod2, Npy1r, Nr3c1, Nrbp1, Nrde2, Nrip1, Nub1, Nudcd3, Nup210, Nup98, Nwd2, Nxn,
Obox7, P2rx5, Pank2, Parp1, Pax1, Pax5, Paxx, Pbx1, Pclaf, Pcsk1, Pcsk9, Pdcd1, Pdcd1lg2, Pdgfc, Pdgfra, Pdia6, Pepd, Pi4ka, Pik3c2a, Pik3cd, Pik3cg, Pik3r1, Pip4k2c, Pip4p1, Pitx3,
Pla2g10, Pla2g2d, Plag1, Plcg2, Pld4, Pnp, Polb, Ppm1d, Ppp3cb, Ppp5c, Prdm11, Prdx1, Prkab1, Prkcb, Prkch, Prkcq, Prkdc, Prmt3, Prr7, Prss50, Prss54, Prss57, Psmb10, Psmb11, Psmb9,
Pstpip1, Ptgdr, Ptpn13, Ptpn2, Ptpn22, Ptpn6, Ptprb, Ptprc, Rac2, Rag1, Rag2, Rasa3, Rasal3, Rasgrp1, Rasgrp3, Rassf2, Rc3h1, Reg3g, Rel, Relb, Rfx5, Rgs3, Rhobtb1, Rhoh, Rinl,
Rnf8, Rorc, Rpl22, Rras, Runx1, Ruvbl2, Rwdd1, S1pr1, Samd3, Scarf1, Sema4d, Serf1, Serpina3g, Sesn1, Sgpl1, Sgsm1, Sh2b3, Sh2d1a, Sharpin, Shcbp1, Siglec1, Siglecg, Siglech, Sik3, Sirt1,
Sit1, Slc1a5, Slc39a3, Slc6a4, Slco4c1, Slfn2, Smcr8, Sms, Snap25, Snrnp40, Socs1, Sox8, Sp3, Spata31f3, Spi1, Spns2, Spred1, Spta1, St8sia1, Stat1, Stat2, Stat5a, Stat5b, Stat6, Stim1,
Stk17b, Stk26, Stk4, Syk, Sytl1, Tap1, Tap2, Tapbp, Tarm1, Tbk1, Tbx21, Tcf12, Tcf7, Tespa1, Tg, Tgfa, Tgfb1, Thbs1, Themis, Ticam1, Timmdc1, Tle4, Tlr7, Tmc6, Tmc8,
Tmem126a, Tmem127, Tmem150b, Tmprss6, Tnf, Tnfaip3, Tnfrsf1a, Tnfrsf21, Tnfrsf9, Tnfsf12, Tnfsf15, Tnip1, Tnk2, Tom1l2, Tox, Tpp2, Tppp3, Traf2, Traf3ip3, Traj18, Trex1, Trib2, Trim30a, Trp53bp1, Ttll11,
Txnip, Ubd, Ube3c, Unc13d, Unc93b1, Urah, Usp12, Usp17lc, Usp42, Vav1, Vsig4, Vtcn1, Wdr41, Xrcc5, Zap70, Zbtb1, Zbtb16, Zbtb7b, Zc3h12c, Zc3h12d, Zc3h8, Zdhhc2, Zeb1, Zfp335, Zfp683,
Zranb1, Zscan10
